# Barhl1 (BarH like homeobox 1)

Organism: Mus musculus
Source: DoRothEA, low-confidence levels D and E
Confidence scale: A (highest, curated) to E (lowest, predicted from motifs or co-expression)

Confidence E, positive mode of regulation (561):
1110004F10Rik, 1700088E04Rik, Abhd16b, Acad10, Acad12, Acsm1, Actb, Adam2, Adam30, Adcy7, Adgrl2, Akap9, Akp3, Akr1b1, Akt3, Aldh1a3, Aldh3b2, Aldh3b3, Allc, Alox12, Alpi, Alppl2, Ammecr1, Amot, Anapc15,
Anapc15-ps, Anapc5, Ankhd1, Anxa10, Apof, Ar, Araf, Arfgef3, Arhgap22, Arhgap32, Arhgef18, Arid2, Arid4b, Arl4a, Atl3, Atm, Atoh1, Atp6v0a4, Atp9b, Avpr1a, AY761185, Banf2, Barhl2, BC048671, Bcas3,
Bcl11a, Blk, Bloc1s5, Bltp1, Bpifa1, Bpifa5, Brinp2, Btbd3, C1qtnf3, C8a, C8b, Ca10, Ca14, Cables1, Cabs1, Cachd1, Cav1, Cav2, Cby2, Ccer1, Ccnd1, Ccr5, Cdc42se1, Cdh20, Cdhr1,
Cdk14, Cdkl2, Cep350, Cep95, Cfap65, Chrd, Chrm5, Chrna2, Cldn2, Cngb3, Cnmd, Cnpy1, Col28a1, Colq, Commd1, Commd1b, Cpn1, Cpn2, Cpne1, Cpq, Crx, Csn2, Csn3, Cst9, Cstdc2,
Cwh43, Cyb5a, Cyb5b, Cylc1, Cyp2c55, Cyp4x1, Dao, Ddb1, Ddi1, Ddx3y, Defa17, Defa2, Defa20, Defa21, Defa22, Defa23, Defa24, Defa25, Defa26, Defa27, Defa28, Defa29, Defa3, Defa30, Defa31,
Defa32, Defa33, Defa34, Defa35, Defa36, Defa37, Defa38, Defa39, Defa40, Defa41, Defa42, Defa43, Defa5, Defb15, Defb22, Defb34, Defb36, Depdc1b, Dexi, Dio2, Dlg2, Dmrt1, Dmrtc2, Dnmt3b, Dnmt3c,
Dnttip2, Dph1, Dpp10, Dusp6, Edaradd, Edrf1, Elavl4, Enox1, Eny2, Ermap, Esrrg, Eya2, Fam120a, Fam174c, Fam186b, Fam53c, Fas, Fblim1, Fer, Fezf2, Flt3, Fosb, Fosl2, Foxred2, Frmd3,
Frmpd3, Fscb, Fto, Gabra1, Gabra4, Gabra6, Gabrg1, Gal3st1, Galnt11, Gapdhs, Garin5b, Gda, Gip, Gjd4, Gk2, Gkn1, Glis3, Gls2, Gng13, Gng8, Gngt1, Golga5, Gorasp2, Gpbp1, Gramd2b,
Grap2, Grip1, Grk6, Grm4, Gsc, Gstk1, Guca2b, Gzmk, H1f2, H3c15, Hand2, Hao1, Hapln1, Hcrtr1, Hdac8, Hdac9, Hddc3, Hectd4, Hepacam, Heph, Hey2, Hlcs, Hmox2, Hoga1, Hook1,
Hoxc13, Hoxd4, Hspa9, Htr3b, Htr5a, Htra4, Ids, Inpp4b, Insm1, Irf4, Isx, Ivd, Kash5, Kcnj13, Kcnmb2, Kcnt2, Kctd15, Kctd6, Kdm6a, Kif2b, Kif5b, Kl, Krt25, Krt75, Krt8,
Krt80, Krtap1-5, Krtap4-7, Krtap5-2, Krtap8-1, L3mbtl4, Lancl2, Lca5l, Lhx1, Lhx3, Limk2, Lmo2, Lnpk, Lrrc10, Lrrc10b, Lrrc23, Lrrc26, Lrrc31, Lrtm2, Magee1, Map7, Mapk10, Mapk8, Maskbp3, Mbl2,
Mcts1, Med12l, Med23, Mei1, Meox1, Mest, Mga, Mgll, Mid2, Mideas, Miga2, Mlkl, Mllt6, Mobp, Morc4, Mplkip, Mr1, Mroh2a, Mrpl27, Mrpl51, Mrps15, Mrrf, Ms4a15, Msantd4, Mt4,
Mtdh, Mtmr1, Muc15, Mutyh, Mycbp, Myh3, Myo3b, Myod1, Napg, Ncapd2, Neb, Nedd4l, Neurod6, Nfxl1, Nhsl1, Nid2, Nkain1, Nkain4, Nmrk1, Npas2, Nts, Nudcd1, Nup214, Nusap1, Odad2,
Odam, Or13a1, Or1d2, Or2h1, Or2h1b, Or2h2b, Or2h2c, Or4c102, Or4c123, Or5b12, Or5b12b, Or7a36, Or7a38, Or7a40, Or7a42, Osbpl11, Oscp1, Ostf1, Otx2, P2rx6, Parp11, Pbrm1, Pcbp2, Pcdh15, Pcdh7,
Pcx, Pcyt1b, Pdcl, Pde4c, Pdgfra, Pdha2, Pds5a, Pfdn6, Phf20l1, Pi4k2a, Pias4, Pik3c2a, Pkhd1, Pkm, Plekha5, Plekhg5, Pln, Plxnb1, Ppp1r12a, Ppp3r2, Ppp4r1, Ppp6r3, Prdm12, Prelid3a, Pros1,
Prpf4b, Prr35, Prss1, Prss2, Prss3, Prss56, Psapl1, Psat1, Psme3, Ptgr3, Pth, Ptpn12, Ptpra, Ptprr, Qtrt2, Rab3gap1, Rab4b, Rab6b, Ranbp3l, Rap2b, Rbm26, Rc3h2, Rcan2, Reg4, Rex1bd,
Rgcc, Rgmb, Rho, Rif1, Rims1, Ripply2, Rnf216, Rpl10l, Rpl23, Rrm1, Rsad2, Rsph3a, Rsph3b, Rsrp1, Rufy2, Rufy3, Rwdd2b, Saa4, Sall3, Satl1, Sbno1, Scg2, Scimp, Scn2a, Scn4b,
Sdr9c7, Sec14l1, Sec16b, Sec23ip, Sel1l, Semg1, Serpina11, Serpina7, Serpinb11, Sertad3, Sh3tc2, Shroom3, Six6, Slc12a8, Slc17a1, Slc17a6, Slc22a6, Slc30a4, Slc30a5, Slc34a1, Slc35f4, Slc44a3, Slc7a9, Slco1b2, Slco4a1,
Slco6c1, Slco6d1, Smad6, Smtnl2, Sorbs1, Sort1, Sox3, Spata31d1a, Spata31d1b, Spata31d1c, Spata31d1d, Spatc1, Spem1, Spink1, Spmap2, Spmip9, Sppl2c, Srp54a, Srp54b, Srp54c, St3gal5, St6gal2, St7, Stambp, Stk10,
Stk32c, Ston2, Sugct, Surf1, Svs3a, Svs3b, Syk, Syne1, Synj2bp, Syt16, Taar2, Tanc1, Tars2, Tas2r137, Tax1bp3, Tbc1d10a, Tbc1d31, Tbc1d5, Tcf4, Tex101, Tex44, Tgm1, Tgm7, Thsd7a, Tiam2,
Tigd2, Tlcd4, Tle4, Tm4sf5, Tmco5a, Tmem19, Tmem219, Tmem256, Tmem270, Tmem273, Tmem39b, Tmem45b, Tmem69, Tmem72, Tmem91, Tmigd1, Tnip3, Tnrc6c, Toe1, Tomm34, Tomm70a, Tpbg, Traf3ip2, Traf5, Trpm1,
Try10, Try4, Try5, Ttll12, Tuba4a, Txnrd1, Tyro3, Ubap2, Unc13b, Unc93a, Unc93a2, Uncx, Usp4, Usp7, Usp9y, Uty, Vldlr, Vps39, Vps45, Vps54, Vwa3a, Vwc2, Wdr27, Wdr46, Wnt7a,
Zar1l, Zc3h12c, Zfhx2, Zfp142, Zfp382, Zfp608, Zfp78, Zg16, Zic3, Zp2, Zscan26
